# GOBP_NADPPLUS_BIOSYNTHETIC_PROCESS

Organism: Mus musculus
Source: MSigDB 2026.2.Mm, GO biological process

NADP+ biosynthetic process

Members (5):
- Idh2 (isocitrate dehydrogenase 2 (NADP+), mitochondrial)
- G6pdx (glucose-6-phosphate dehydrogenase X-linked)
- Nmnat2 (nicotinamide nucleotide adenylyltransferase 2)
- Nadk (NAD kinase)
- Nampt (nicotinamide phosphoribosyltransferase)

Exact source: GO:0006741
